# lch5 cap attachment cell

Organism: Drosophila melanogaster
Source: FlyBase phenotype annotations (phenotypic class, or the anatomical structure affected)

A cell that anchors the scolopidial dendritic cap cells of abdominal lateral pentascolopidial chordotonal organ lch5 to the cuticle. There are two of these per chordotonal organ of this type.

Genes whose perturbation gives this phenotype (2):
- rho (rhomboid): rho<PΔ38> PMID:15296720
- spi (spitz): spi<3> PMID:15296720

Identifier: FBbt:00006020
Parent terms: is a sensory organ cell; part of abdominal lateral pentascolopidial chordotonal organ lch5
